Gene set: BLOOD MODULE 1 6 UNDETERMINED
Species: Homo sapiens
Database: SignatureDB (Staudt laboratory)

Genes (33):
- ARHGEF7
- ATF7IP
- BOLA2
- RUNX1-IT1
- CDS2
- CHD1L
- DLG1
- EIF4A1
- SUPT20H
- GLMN
- HAUS2
- VPS37A
- KANSL1
- LOC100507918
- LRRC37A3
- LRRFIP1
- MBNL1
- NFATC3
- PGF
- PIK3C2A
- RALGAPA1
- RNASET2
- SNRK
- TAF9B
- TGFBR1
- TMEM161B
- TRAPPC10
- USP34
- VPS13C
- WDR11
- ZCCHC7
- ZFAND6
- ZNF207
